GO term: tRNA-dihydrouridine20a synthase activity
Species: Gallus gallus
Database: Gene Ontology annotations
Description: Catalysis of the reaction: a 5,6-dihydrouracil20a in tRNA + NAD(P) = H+ + a uracil20a in tRNA + NAD(P)H.
Identifier: GO:0102266
Parent terms: is a tRNA dihydrouridine synthase activity
Aspect: molecular function
Evidence codes: IEA electronic annotation

Genes annotated directly (1):
- DUS4L (dihydrouridine synthase 4 like): enables, IEA
